# Spondylosis and allied disorders

Organism: Homo sapiens
Source: Enrichr library PheWeb 2019
Set type: genes mapped to variants associated with a trait
Resource: http://pheweb.sph.umich.edu/

Genes (23):
SLITRK4 SLC19A4P TLX1 HACE1 ELAVL2 ATRN FREM2 TXN CCL26 COQ7 COL22A1 FNDC3B DTNBP1 METRNL SKA3 ASIC2 ROBO3 FARP1 HIP1 TRPC6 MRPL57 TMC7 PTK2B
